GO term: neural retina development
Species: Gallus gallus
Database: Gene Ontology annotations
Description: The progression of the neural retina over time from its initial formation to the mature structure. The neural retina is the part of the retina that contains neurons and photoreceptor cells.
Identifier: GO:0003407
Parent terms: is a animal gross anatomical part developmental process; part of retina development in camera-type eye
Child terms with annotated genes: retina layer formation (12); amacrine cell differentiation (4); retinal bipolar neuron differentiation (1); camera-type eye photoreceptor cell differentiation (9)
Aspect: biological process
Evidence codes: IEA electronic annotation; IMP mutant phenotype; ISS sequence or structural similarity; TAS traceable author statement

Genes annotated directly (6):
- INS (insulin): involved in, TAS PMID:15901663
- FGF2 (fibroblast growth factor 2): involved in, TAS PMID:15901663
- FABP7 (fatty acid binding protein 7): involved in, TAS PMID:10090146
- WNT2B (Wnt family member 2B): involved in, TAS PMID:15901663
- BSG (basigin): involved in, ISS
- ATOH7 (atonal bHLH transcription factor 7): involved in, IMP PMID:15901663; IEA

Genes annotated directly: involved in, IEA (4):
TGFB2, SMARCA4, ACTL6A, GPM6A

Further genes annotated to more specific terms (19):
MEGF11, PTF1A, NEUROD4, NEUROD1, SDK2, HIPK2, DSCAML1, ACHE, ZHX2, SAMD7, FOXN4, SDK1, DSCAM, RORB, LHX1, CRB2, TSPAN12, PROM1, THY1
